negative regulation of mast cell chemotaxis
Rattus norvegicus, Gene Ontology annotations

Any process that decreases the rate, frequency or extent of mast cell chemotaxis. Mast cell chemotaxis is the movement of a mast cell in response to an external stimulus.

Identifier: GO:0060755
Parent terms: is a negative regulation of leukocyte chemotaxis; is a regulation of mast cell chemotaxis
Regulates: negatively regulates mast cell chemotaxis
Aspect: biological process
Evidence codes: ISO sequence orthology

Genes annotated directly (1):
- Rin3 (Ras and Rab interactor 3): acts upstream of, ISO
